folate cycle metabolic pathway
Homo sapiens, Rat Genome Database Pathway Ontology annotations

The folate cycle metabolic pathway sums up the uptake and transport of folates, the processing and interconversion reactions of folate compounds. The folate cycle and the folate mediate one-carbon transfer pathways are part of folate metabolism.

Identifier: PW:0001207
Parent terms: part of folate metabolic pathway
Child terms with annotated genes: altered folate cycle metabolic pathway (8)
Evidence codes: TAS traceable author statement

Genes annotated directly (25):
- ALDH1L1 (aldehyde dehydrogenase 1 family member L1): TAS PMID:22353665
- AMT (aminomethyltransferase): TAS PMID:20645850
- DHFR (dihydrofolate reductase): TAS PMID:22108709
- DLD (dihydrolipoamide dehydrogenase): TAS PMID:20645850
- DMGDH (dimethylglycine dehydrogenase): TAS PMID:20645850
- FOLH1 (folate hydrolase 1): TAS PMID:16859665; TAS PMID:20814827
- FOLR1 (folate receptor alpha): TAS PMID:22108709
- FOLR2 (folate receptor beta): TAS PMID:22108709
- FPGS (folylpolyglutamate synthase): TAS PMID:16859665
- GCSH (glycine cleavage system protein H): TAS PMID:20645850
- GGH (gamma-glutamyl hydrolase): TAS PMID:16859665
- GLDC (glycine decarboxylase): TAS PMID:20645850
- MTHFD1 (methylenetetrahydrofolate dehydrogenase, cyclohydrolase and formyltetrahydrofolate synthetase 1): TAS PMID:22108709
- MTHFD1L (methylenetetrahydrofolate dehydrogenase (NADP+ dependent) 1 like): TAS PMID:22108709
- MTHFD2 (methylenetetrahydrofolate dehydrogenase (NADP+ dependent) 2, methenyltetrahydrofolate cyclohydrolase): TAS PMID:20645850; TAS PMID:22108709
- MTHFD2L (methylenetetrahydrofolate dehydrogenase (NADP+ dependent) 2 like): TAS PMID:22108709
- MTHFR (methylenetetrahydrofolate reductase): TAS PMID:22108709
- MTR (5-methyltetrahydrofolate-homocysteine methyltransferase): TAS PMID:22108709
- MTRR (5-methyltetrahydrofolate-homocysteine methyltransferase reductase): TAS PMID:22108709
- SARDH (sarcosine dehydrogenase): TAS PMID:20645850
- SHMT1 (serine hydroxymethyltransferase 1): TAS PMID:22108709
- SHMT2 (serine hydroxymethyltransferase 2): TAS PMID:20645850; TAS PMID:22108709
- SLC19A1 (solute carrier family 19 member 1): TAS PMID:20814827; TAS PMID:22108709
- SLC25A32 (solute carrier family 25 member 32): TAS PMID:22332074
- SLC46A1 (solute carrier family 46 member 1): TAS PMID:20814827; TAS PMID:22108709
